# WDR73

Organism: Homo sapiens
Source: miEAA, NPInter mature

microRNAs (7):
hsa-miR-143-3p, hsa-miR-149-3p, hsa-miR-3064-3p, hsa-miR-4770, hsa-miR-6088, hsa-miR-6504-3p, hsa-miR-760
